Set: PMC5647328-41467 2017 1203 MOESM5 ESM.xlsx-S2C-SP5 Binding Sites List Of Genes In Overlap Of Venn Diagram Of Supplementary Fig 4D SP5
Species: Homo sapiens
Database: Enrichr library Rummagene transcription factors
Study: PMC5647328
Set type: gene sets mined from supplementary tables of open-access papers
Resource: https://rummagene.com/

Genes (78):
NAV1, KCNJ18, RNF112, ADCY1, MAML3, FGR, NDRG2, VSIG2, SMAD7, HOXB9, TPM2, MN1, RARG, MCTP2, FGF18, GRB7, NTRK3, WNT5A, SOX13, SDK2, LEFTY2, SEMA6A, RORA, CARMIL1, SMAD3,
KCNJ2, STON1, SEMA3F, SP5, AXIN2, MGAT5B, TBC1D16, APCDD1, GATA6, SMAD6, STON1-GTF2A1L, PNMA2, KCNJ12, AJAP1, SALL3, KCNC3, GBX2, HES1, OTX2, SLC38A1, MDK, RASGRP2, LHX5, TBXT, HES3,
RET, FAM107A, FLI1, TBX3, DLG2, NFASC, CCND3, ZBTB7C, PDGFA, UNC5A, TMEM132E, LMX1B, CACHD1, MESP1, ARHGAP27, RFLNA, CYYR1, PRDM14, PACRG, NEUROG1, ELAVL4, MSX2, NODAL, DBN1, KLHL29,
CRYM, LZTS1, DMBX1
